Cell type: B cell, Peripheral blood, B-lymphoblastic leukemia
Species: Homo sapiens
Database: CellMarker 2.0
Cell Ontology: CL:0000236
Papers: Clinicopathologic and prognostic features of TdT-negative pediatric B-lymphoblastic leukemia. Modern pathology : an official journal of the United States and Canadian Academy 2021 (PMID 34148065)
Tissue: Peripheral blood
Condition: B-lymphoblastic leukemia

Marker genes (2):
- CD19 (CD19 molecule): experiment (PMID 34148065)
- CD22 (CD22 molecule): experiment (PMID 34148065)
